GO term: porphobilinogen synthase activity
Species: Bos taurus
Database: Gene Ontology annotations
Description: Catalysis of the reaction: 2 5-aminolevulinate = 2 H2O + H+ + porphobilinogen.
Identifier: GO:0004655
Synonyms: aminolevulinate dehydratase activity; delta-aminolevulinic acid dehydratase activity
Parent terms: is a hydro-lyase activity
Aspect: molecular function
Evidence codes: IBA biological aspect of ancestor; IDA direct assay; IEA electronic annotation; ISS sequence or structural similarity

Genes annotated directly (1):
- ALAD (aminolevulinate dehydratase): enables, IDA (occurs in liver) PMID:8175643; IEA; ISS; IBA
